Relations of Homo sapiens EFCAB12 in curated interaction databases, through Pathway Commons

EFCAB12 interacts with FHL3 (IntAct/BioGRID) [PMID 25416956]; H1-2 (IntAct/BioGRID) [PMID 30021884]; SRPK2 (BioGRID) [PMID 26167880].